# phosphatidylinositol-4-phosphate binding

Organism: Sus scrofa
Source: Gene Ontology annotations
Aspect: molecular function
Evidence codes: IBA biological aspect of ancestor; IEA electronic annotation

Binding to phosphatidylinositol-4-phosphate, a derivative of phosphatidylinositol in which the inositol ring is phosphorylated at the 4' position.

Genes annotated directly (3):
- GSDMD (gasdermin D): enables, IBA; IEA
- PLEKHA5 (pleckstrin homology domain containing A5): enables, IBA; IEA
- GOLPH3L (golgi phosphoprotein 3 like): enables, IEA; IBA

Genes annotated directly: enables, IBA (5):
GSDMA, GSDMB, LOC100151870, LOC102165484, SESTD1

Genes annotated directly: enables, IEA (16):
- ARFIP1 (ADP ribosylation factor interacting protein 1)
- DAB2IP (DAB2 interacting protein)
- GOLPH3 (golgi phosphoprotein 3)
- LANCL2 (LanC like glutathione S-transferase 2)
- LOC100525311 (Golgi phosphoprotein 3)
- OBSCN (obscurin, cytoskeletal calmodulin and titin-interacting RhoGEF)
- OSBP (oxysterol binding protein)
- OSBPL5 (oxysterol binding protein like 5)
- OSBPL8 (oxysterol binding protein like 8)
- PLA2G4E (phospholipase A2 group IVE)
- PLEKHA3 (pleckstrin homology domain containing A3)
- PLEKHA8 (pleckstrin homology domain containing A8)
- RS1 (retinoschisin 1)
- RUBCNL (rubicon like autophagy enhancer)
- SNX24 (sorting nexin 24)
- TRIM3 (tripartite motif containing 3)

Identifier: GO:0070273
Parent terms: is a anion binding; is a phosphatidylinositol phosphate binding
